# visceral serous pericardium development

Organism: Mus musculus
Source: Gene Ontology annotations
Aspect: biological process
Evidence codes: IMP mutant phenotype; ISO sequence orthology; TAS traceable author statement

The progression of the visceral serous pericardium from its formation to the mature structure. The visceral serous pericardium is the inner layer of the pericardium.

Genes annotated directly (9):
- Epo (erythropoietin): involved in, TAS PMID:20299672
- Epor (erythropoietin receptor): involved in, TAS PMID:20299672
- Hand2 (heart and neural crest derivatives expressed 2): acts upstream of or within, IMP (results in development of embryo) PMID:21350214
- Itga4 (integrin alpha 4): involved in, TAS PMID:20299672
- Pdpn (podoplanin): involved in, TAS PMID:20299672
- Rxra (retinoid X receptor alpha): involved in, TAS PMID:20299672
- Tgfbr3 (transforming growth factor, beta receptor III): involved in, TAS PMID:20299672
- Vcam1 (vascular cell adhesion molecule 1): involved in, TAS PMID:20299672
- Wt1 (WT1 transcription factor): involved in, IMP PMID:10101119; TAS PMID:20299672; ISO

Identifier: GO:0061032
Synonyms: epicardium development
Parent terms: is a animal gross anatomical part developmental process; part of pericardium development
